Organism: Homo sapiens
Source: miEAA, NPInter mature

microRNAs (7):
hsa-miR-103a-2-5p, hsa-miR-15b-5p, hsa-miR-16-1-3p, hsa-miR-195-3p, hsa-miR-424-5p, hsa-miR-497-3p, hsa-miR-503-3p

microRNA set: NONHSAG047392
